Organism: Homo sapiens
Source: Harmonizome dataset Pathway Commons Protein-Protein Interactions
Set type: interacting protein
Association: protein-protein associations from low-throughput or high-throughput protein-protein interaction data
Measurement: association by data aggregation

Genes (1775):
PCDH11X, DCK, SUPT4H1, SMAD6, PCDHGA7, TCF7L2, PCDH12, CCT5, PCGF3, FAM151B, LTV1, KLF3, HSPA1B, SNCA, HDAC1, GNAS, IRS4, VPS51, SIRT1, AFF4, STK39, GTF2A1, CCNL1, SNRPD3, PLOD1,
PRRC2C, COPB1, TBP, FASN, SMARCC2, PITPNB, RPLP0, CSTB, TNIK, EIF3G, AP2B1, H2BC7, HRAS, EPB41L1, NEK6, SEPTIN7, MRPL12, KLC2, DOK1, RPL28, VPS11, C11orf58, ATP1A1, CANX, VPS33B,
CLK1, STX7, MCM3, RSU1, CDH3, TRIM28, PLK4, CSNK1E, JUN, TP53BP2, ATP6V0D1, CNPY3, NF2, PTPN6, LMO7, EIF4B, CDH2, RBM25, DGKK, TARBP1, PCDH20, ACIN1, PTP4A1, STOML2, PCDHGA8,
RPS15A, RPL3, TM9SF1, FLG2, SUMO1, WAS, SMAD4, RSF1, EWSR1, TRIM41, DGKQ, TMED2, MOV10, AMMECR1L, RPS6KA3, RAP1A, PITPNA, ARPC5, SNF8, DNAJC8, FYN, BAZ1B, RPS6KA1, TXLNG, ARL1,
FOXK2, TNK2, UBR5, NCF1, RYBP, GARIN6, MRPS35, SCARB2, KRT10, SMC2, HERC2, STX3, ACTBL2, CENPF, DDX5, HSPA7, CDK7, PDZD8, SMC3, DOCK5, KMT2A, NRAS, TRA2A, INSR, AP3B1,
NHP2, AP1G1, RPSA, NCBP3, SMURF2, PTPN1, VAC14, EIF5A, DHX9, TTI1, RHOA, EEF2, GBA1, LSM14A, BLOC1S2, LIN7C, USP8, ACOT11, RANBP9, DKC1, CKAP5, NOC2L, STARD5, ARRB2, HYCC2,
RAB25, IQCB1, PGAM5, VPS25, FUS, NAAA, TMED10, MAP3K4, KRT14, DOCK7, RPS25, CDK9, FGF12, EHHADH, RBMX, DDX17, RNF111, CUL4B, SEC22B, RAB6A, CHTOP, C8orf33, ARL15, ZNF326, LRRC47,
PDHA1, PRKAR2A, CELSR1, RAB23, TYMS, FGD3, PCDHA11, PIN4, PCDHGA2, ATP6V0C, NASP, KLC1, POLDIP2, MAP7D1, SHC1, ERLIN2, RAB7A, TNFRSF14, WEE1, CTPS1, ARHGAP18, ZCCHC8, PCDHB15, H1-3, TRAPPC5,
BOP1, VAMP8, GPN3, PCDHGB4, PIN1, DGAT2L7P, AGO3, USP11, PDS5B, PCDHGB2, SKP1, USP1, NKX3-1, ANKFY1, MATR3, H2BC15, EIF2B5, C18orf32, WDFY3, TGM2, TBKBP1, SEPTIN2, CAP2, PCDHGA3, CDH16,
ACVR2B, EXPH5, PDCD4, TAF2, SRSF10, USO1, NQO2, GRTP1, ZC3H18, HRNR, SNRNP200, SPEG, PLS1, RASSF1, CNOT8, RTCB, PTPN18, RAB33B, ANAPC5, PPM1A, LGR5, DLD, ZNF219, TEC, OSBP,
RAB8A, ATG3, PPP2R2A, MAP1B, CAMK2G, HAUS1, MSH6, TCP1, PTPRC, BRAF, DNM1L, PHB2, UHRF1, SIK3, CDH15, KHSRP, DYNLRB1, TBC1D4, KPNB1, PPP2R1B, FLOT1, MAPK7, FYCO1, PLEKHA5, ANAPC15,
GOPC, BYSL, USP7, ERGIC3, ALDOA, FNTA, SRSF3, STX5, NELFE, SYNCRIP, AURKA, RPL29, ATG4B, PSMD4, YLPM1, HNRNPCL1, UBB, VTI1A, RBMXL2, ARNT, BID, PHC3, SMURF1, SEPTIN11, BTK,
YBX1, MTOR, CCNL2, LAMTOR3, SEL1L, MOB1B, SEC23A, EIF2AK1, MARK3, RHEB, NKX1-1, KIF20B, H2BC21, ACACA, CDK5, VPS33A, CACYBP, DCAF1, KANK1, SCAMP4, WASH2P, RIPK2, ZWILCH, ARL8A, SFT2D2,
PCDH9, STAT6, PKN1, FIG4, CKB, RHOG, DDX1, TIAL1, MAP3K3, KRT13, GBF1, COG5, PPA1, ARHGEF10L, RING1, RIC8A, PCNA, RABL3, ATG7, HSPA12A, PURA, EIF3I, TMED1, EPB41L5, TWNK,
DDX21, POLR2C, LAMC3, PRKDC, SNX8, PABPC1, KRT75, EIF3J, PDXK, POLR1A, DCPS, THRAP3, MARK1, CDK11B, S100A9, ERBIN, GPRC5A, C2CD5, SPANXN4, RAP2B, AP2A2, RPLP1, ZNF460, CDH10, ACVR1B,
WWOX, USE1, ANXA4, DVL3, CCDC28A, PTK2, NLK, PCDHB1, LGALS3BP, PHLPP1, ANKRD26, SMAD2, ATM, G3BP1, STX1A, ARK2N, CDH4, RPL39L, BAIAP2, RASL11A, POLR1F, IQGAP2, GAPVD1, WASL, MAP1S,
TRMT11, CWC22, WASF2, WASHC4, SPIB, EIF4EBP1, FGF2, ZNF546, TRIM21, SLAIN2, NF1, PLEKHA7, TXN, CDK12, SDAD1, VANGL1, SNX1, TOP2A, RABL6, RPS14, DRAP1, OSBPL10, P4HB, ROCK1, ANXA7,
COPB2, SPRR4, CDK11A, TAF1C, MYF5, KDM4D, NOP58, P3H1, PCDH18, PDIA6, BLOC1S5, EXOC6, TBC1D17, IPO5, AHCY, RPL21, WDR26, SMG1, TBC1D10B, COIL, TRIM11, PRP4K, CHMP1B, PABIR2, KNTC1,
TESK2, BCLAF1, PALS1, SSB, EPHB1, VPS35, ARHGEF2, NFKB1, WDR48, PPAN, GART, IL16, MTHFD1L, CAPZA1, ZNF267, INTS3, ERBB3, DIDO1, ASCC3, MTAP, KRT2, PCGF6, ADH1A, ILK, AZI2,
RPS6KA4, COMMD3, PPP1CB, ARCN1, RACGAP1, ADGRB1, ZKSCAN7, GOLT1B, RAB1A, RPA3, YWHAH, POLR2I, TUFM, RBM14, SEPTIN14, GAA, RTRAF, POP1, ZNHIT3, GMDS, H2AC4, ATP6V1A, NEK9, RPL23A, EPS8L3,
PRKCB, CSNK1G2, SIK2, ENY2, UBC, SLC25A6, COPZ1, APPL2, ARHGAP35, HSP90AB1, ACOX3, RPS2, RPS6KA5, CHMP1A, SUPT6H, GDI2, CLPB, PDCD6IP, PRPF6, SRRT, EXOC7, XRCC1, CENPB, RPS16, DDB1,
ELAVL1, PCDHA4, SDC2, SMC4, SLC30A9, GTF3C3, SIGMAR1, KRT27, HNRNPA1, BLOC1S4, NIPSNAP1, MYCN, ARAF, XRCC6, NEU1, PCDHB14, DLAT, TERF1, MRPS28, ARL5A, EIF4E, PCDH11Y, INPPL1, ZRANB2, RPL10,
AP1M2, EIF3E, DST, PIK3C2B, HNRNPA2B1, FRMPD3, COPG1, MAPK8, KDM3A, SAFB2, TARDBP, UNC93B1, ASAP1, PKN3, PPP1CC, HNRNPL, CMAS, CHMP6, NUDC, PSMD2, SRSF7, PRPF19, CDC23, RPS5, HMGN3,
EXOC2, PSEN1, NRDC, DNAJC10, KLC4, RPL22, ERGIC1, PRKCQ, LYAR, RCBTB1, DYNC1LI2, WWP2, PTBP1, DAP3, ANAPC7, SNX12, ACTN4, GABARAP, PCDHAC2, YIF1A, KIF1C, MAD2L1, SYK, SMARCAL1, SMC1A,
ARFGEF2, ATP5F1B, ZFYVE1, DEK, CTSA, RPS12, SPC24, ANXA11, HIP1R, WDFY1, MAP3K2, FAT1, PPM1B, PCDHB7, NUCLEOLIN, PCDHB3, PPP1R1B, CCT7, RNF2, OSBPL11, SEPTIN10, CDH19, PMF1, MYL12A, CSNK1D,
RPS23, HSP90B1, RALA, ZNF670, LRCH4, CAV1, TJP1, SLC25A5, CDK1, ATF2, BLOC1S6, SOX2, ANXA2, EIF4A2, ABL1, IGF2BP1, GNB1, ZFP14, GCA, RPS27L, POLR2G, MCCC2, HADHA, KYAT3, NRP1,
ACVR1, SARS2, SERTAD1, CLINT1, PIP4K2B, TTC19, EIF4EBP3, PTEN, SLK, HACD3, TLN1, MVB12A, PCDHGB6, NEK1, RUVBL1, HLA-C, IMMT, POLB, NCAPG, RPS4X, GLYR1, CDC42, RPS6KA2, IPCEF1, RRAS,
PLEKHF2, SEC61A1, RAB13, CDH12, PTK2B, STX12, CADM1, TCEAL1, UBR4, MAPK6, NCAPH, SNX9, IQGAP1, ATP6V1B2, PCDHGB1, YTHDC2, CUX1, RPS19, MYH9, ACTG1, SLC25A13, SEC31A, SPACA9, NKAP, PCDHGC4,
TSC1, DCHS1, RPL5, REPS1, SNX15, ASL, TRIM44, SHQ1, GADD45GIP1, CCT2, CHD3, MGMT, MCM2, EXOC5, NCSTN, H1-2, KRT71, ARL6IP1, UBE2S, ERGIC2, RPL36, RPL8, DMWD, TBK1, SPTBN1,
PRKAB1, PCDHA10, STARD10, PCDHGA6, SNX6, MAPK13, ZNF687, MS4A1, RPL18, MAP2K3, ZWINT, DOCK1, CNN2, CCDC50, DPY30, FOXK1, RRN3, PPP2CA, DYNLL1, COG4, SH3GLB2, PCGF2, RPS3, MAPK9, CPLX1,
SQSTM1, AP2M1, SNRPB, OBSL1, PEF1, KEAP1, SLC25A33, PHLDA2, TMEM252, PKMYT1, CELSR2, GM2A, DOCK6, RIMS1, EEF1A1, EIF1AY, GFAP, PRDX2, FRYL, TELO2, LANCL1, SACK1A, TCOF1, POLR1C, PPT1,
PSMD1, BRF1, TIA1, HNRNPM, HNRNPA3, EPHB2, KRT5, TUBA1C, TSLIG3A, CPNE3, ARHGAP17, GNAQ, EIF5A2, CASQ2, ATP6V1H, KRT9, RUVBL2, RIN1, SLC25A3, IQGAP3, CHD4, VPS16, ILKAP, GTPBP1, DNAJC7,
SNAP29, PCDHB2, HIPK1, HNRNPH2, SNX7, SRRM2, MAP2K4, PCDHGA10, MAT2A, ABI1, CTNNB1, ATP6V1G1, PRDX1, SERBP1, RPL11, TUBB2A, SNX2, EEF1B2, CYP2C8, YKT6, FLII, NIPSNAP2, DDX20, BCAP31, PCDHGA1,
HGS, CDHR1, KDM4A, PLEK2, TUBA4A, CSNK2B, NT5C2, PGGT1B, SRP19, CDH9, RPL10A, ARHGEF1, DYNC1H1, CLCN7, SDF4, IQSEC1, WWP1, PCLO, ASAH1, SUPT16H, RRP1B, MPDZ, PKM, ATR, WRN,
LGMN, HSPA1L, YWHAQ, AKT1S1, RUFY1, CDH20, ZFPL1, ACAP2, PCDHB5, SFN, ANP32B, NONO, PPP1R9A, MELK, WDR20, RPL32, RPL27, BCCIP, HSPA6, NOL7, BCAP29, NSMAF, PPP2R3B, STX16, ANXA3,
SRSF9, TAOK1, DNMBP, PCDHGC3, HOOK2, PCDHA2, DENND6B, BRD2, CAMKK2, STAT5B, HNRNPU, TAP1, AMPD1, CHD7, ELMO3, NUP214, ALPK3, THOC6, ATG5, VIM, MRPL17, ZNF638, PPARG, PRAF2, ERH,
COXFA4, MAP4, SKIC8, TBC1D15, UBD, GOLIM4, ARAP3, PARP1, RAP1GDS1, MAPKAPK5, TOP1, CDH17, RBM15B, TBC1D22B, GSK3A, EIF4G1, CCT4, VAPB, ADRM1, FBRSL1, H1-1, CDH1, EPHA2, ZNF33A, H2AJ,
VAPA, NAP1L1, CREBBP, MLLT1, HSPA4, PPP2CB, ATP5F1C, OAT, LAMP2, ARF4, PBK, STX4, SCYL1, STAG1, IFRD2, FER, PRKCI, NEK11, STXBP3, ABCA1, EBAG9, SRPK1, AUTS2, DDX3X, NOP10,
YBEY, PCDHA13, SEPTIN9, CBX4, ARFGEF1, SFT2D3, MAP4K5, TJP2, STK16, CDC37, HIRIP3, ULK3, BHLHE40, ACTC1, BLOC1S1, DCTPP1, MYO6, VPS29, HNRNPH3, EIF4G3, TTLL7, STXBP2, DYNC1I2, HNRNPUL2, SEC24B,
RPS8, NAPG, ACTA2, SDHA, CDH24, RPLP2, DTNBP1, PPP1R9B, CADPS2, TBC1D1, RHOT1, EIF2B4, ADCK1, GPN1, RABAC1, RB1, VPS28, PKN2, BRD4, SETD1A, RAC1, HNRNPDL, AGO2, HSPA5, VPS39,
STX17, ABR, DHX15, HSPH1, DDR1, STK11, TMEM160, PRPF39, HNRNPF, PRKCA, RPS20, CDH18, PLEKHA1, SRC, WLS, MAP2K2, TSG101, TUBB, FAT3, PLK1, RPA1, TFG, GCC1, ARHGEF26, CAD,
EIF2B1, PSME3, SNRPD1, ATAD3A, CISD2, NUMA1, NOP16, NCK2, GNAI2, BLM, AURKB, H4C6, ITPK1, ALB, TTN, SIRT7, HSPA9, EXOC8, CTTN, CHMP2A, SNX4, HSP90AA1, PLOD3, AQP4, PCTP,
NKAPD1, PHB1, NOPCHAP1, XPOT, WDR77, RCC2, RAB17, TICAM2, RTN3, PPP1CA, SH3GL2, DDX55, CDC42BPB, EPS8, CTDP1, CDC42BPG, LAMP1, DYNC1I1, KANSL2, ILF3, MAPRE1, TOM1, BMI1, HSP90AB2P, PCDH10,
TYK2, EFTUD2, RPL14, GOLGA7, VCY, RBM12B, NKIRAS2, CALU, USP12, FAF1, SYNE2, MAP3K11, PCDHB11, BET1, RALB, CSNK1A1, RABEPK, CDHR2, CHCHD2, ARHGEF10, ATF1, HADHB, EHD1, CENPE, PLEKHA2,
ATP5F1A, AP2A1, GAPDH, XPO7, ANXA1, HSF1, HNRNPH1, PHC2, SEC61G, ENO2, ZBTB33, DEXI, CDH5, CDH11, PIP4K2A, RPL31, FKBP3, TMA7, PCDHB16, ATP6V1C2, HSPA8, LIMK1, PRMT5, PPP5C, EEF1G,
F8, EIF3K, MIF, TRIM24, RBM3, CIB1, YWHAB, PSMD5, NR1D2, CCNG1, RRP15, PCYOX1, MAPKAPK3, PLEKHH1, ATAD3B, HMGA1, EIF3C, SRRM1, PCDHB6, ANXA5, SAR1A, CDK13, PLIN3, EPB41L3, TECR,
OSBPL8, YBX3, ACTG2, MYC, EPS8L2, SCFD1, RAB2A, CBX2, KIF2A, CDK16, FERMT1, PRPF40A, SPECC1L, PCDHGA12, SKIC3, EPB41L4A, SAFB, RPL30, STAT5A, PRKCD, C1orf35, USH1C, TXLNA, AIDA, AP3M1,
DIAPH1, KHDRBS2, HCFC1, CCDC59, TGFBR1, TAF15, YAE1, ARL8B, ANP32A, PRNP, ZBTB2, PCMT1, SET, NIBAN2, FOS, HNRNPA0, PSMC1, MARS1, SNAPIN, VAMP7, CDK4, DCAF6, SCFD2, PLRG1, URGCP,
MDH2, PCDHB8, RAB19, GRIPAP1, MVP, PNN, GMPS, CCNH, MYH10, PSMB5, ACTA1, NRBP1, RANBP1, TUBGCP2, NEURL4, COG3, RAB14, RAB43, TPX2, CCT6A, PLA2G4B, DYRK1A, LRBA, PPP1R2, RPL6,
CCT8, DVL1, RAB10, NCOA5, KIF5C, PCDHA5, ECSIT, WASHC5, MRPS22, PCDHB10, PLEKHG3, RPL38, IST1, NAPA, PRDX3, RHOT2, AGK, STEAP3, GTPBP4, NSF, AHCYL1, NTRK1, VPS52, SAMHD1, RPL27A,
CTNND1, PIP4K2C, SNRPC, COPE, SLC25A4, EIF4G2, TUBA1A, VPS45, SRSF1, ARAP1, KIFC1, CDH22, MNAT1, RAN, TMX1, PDPK1, SNX17, VPS18, UBE2O, GOSR2, SGK3, EEF1A2, GABARAPL2, RHOF, PCDHGA5,
CREM, MAP2, SSBP1, RASSF5, CCNB3, GTF2I, SNPH, HSPB1, EIF4E2, RABEP1, KIF11, HNRNPD, RAB9A, PRKAB2, GPC4, EXOC3, SEC16A, MOSPD2, JAK2, CPNE1, TRANK1, RBM15, XPO4, AHCYL2, SRSF4,
ANKRD11, SACM1L, PHLPP2, MAPKAPK2, ANXA9, VPS4A, SCAMP2, PCGF5, HBA2, TUBB1, VAMP3, EFCAB14, PARP12, SNRNP70, MYO1B, ARF6, PPIB, CPSF6, BIN1, LYN, MAMDC2, PHC1, C1QBP, TMED7, USP34,
TAF1B, BCR, MEPCE, HIP1, CAPZB, SHB, PLA2G4A, OSBPL3, DHX57, HDAC2, OXSR1, TIMM50, MYOF, MAPK8IP3, ASPSCR1, KRT1, SFPQ, PRKAA1, BMP2K, TOP3A, RPL23, RAB20, HSPA4L, DCTN2, GNAI1,
CLASP2, CLNS1A, LSG1, TERF2, PCDHB12, SCOC, RABL2A, VTA1, PCDHB4, STK3, ARHGAP8, EIF3A, BUB3, ANXA6, YWHAG, MAPK3, ALDH3A2, DSP, SCAMP1, DNM2, SEPTIN8, KLHL12, STAT1, RPL13, EIF3B,
NSMCE3, RACK1, GNA11, HMGB2, KIF4A, PCDHAC1, SPTAN1, EXOSC2, ABCE1, ABL2, TRAPPC4, PCDH1, CHEK1, TPR, ERCC6, MRPS11, PRDX6, SH3GLB1, HNRNPUL1, DARS1, XRN2, ZNF239, EIF2AK4, AHRR, WDR70,
LRP10, CDH13, MAPK14, PPP4R3A, TAF1D, DUX3, PICK1, ADK, PRMT1, USP9X, MKI67, SRP9, HNRNPK, NAGLU, YES1, NR4A1, GIGYF2, PPP1R8, PLEC, MAP4K2, STAM, PCDHGB7, RAB3GAP2, RAD51AP1, SCAMP3,
HAX1, RPS9, ZNF639, PAF1, LIMK2, GID8, POLR1E, ZNF875, SNRPG, FGD4, RGS19, STK38, FLNC, RAPGEF4, BMPR1A, RPS17, NOLC1, CDKN2A, ARFRP1, CELSR3, SRSF2, DHX8, CCDC158, BAG4, POFUT2,
TAGLN2, CLN5, BNIP1, SNX3, CDK2, SNTB2, CLTA, CAMK2B, IGF1R, RAB18, MON2, IWS1, BAZ1A, RAB35, TFRC, RINT1, KIT, DVL2, ATP6V1C1, SRSF5, KIF5B, SLC18A2, VPS4B, VAV2, RPS28,
RPL24, ACSF2, CWC27, LEMD3, DYNC1LI1, MLLT3, SF3A1, PCDHGA11, ATP6V1E1, A2M, SF3B3, CSNK2A1, HAGHL, PRPF38B, HDAC6, HLA-B, PRRC2A, RNF213, HOOK1, GLIPR2, ZW10, NPM1, TRRAP, MARK4, KHDRBS1,
EIF3CL, ARR3, GSK3B, RELA, UBE2L3, GFPT1, SPP1, PLA2G12A, SCP2, WDHD1, CENPV, CSNK1G3, MAP1LC3A, TP53, PCDHA8, EIF2B2, IRF9, FBRS, NCAPD2, EXOC4, SNX27, SNRPE, JAK1, STRBP, PCDHA12,
PTPN9, ACTR2, RRP1, PCDH7, RPL18A, RPS6, RANBP17, ALYREF, PDAP1, NME1, AP3S1, PSAP, MRPS23, SAP30BP, CLTC, EPHB4, CSN3, EPHA7, IKBKE, VASP, ITCH, HNRNPR, AHNAK, SPC25, CAMK2D,
GSTP1, KLF1, TNFAIP8, DOK2, RPS15, MYCBP2, RBFA, PCDH8, HTT, AAK1, CDH7, PCDHA6, GPATCH8, CLTCL1, KRT24, SELENBP1, SYNJ2BP, GOSR1, DDA1, RAB11B, RNPS1, HMGA2, DUSP3, DIS3L2, EPRS1,
UBA52, AGO1, SAP18, PRR15, ACTB, RPL4, EIF3F, HAUS3, RAB1B, CDC42BPA, RAB3GAP1, FAT2, MAPK1, SAXO6, PCDHA3, ARHGAP1, ADAM10, DENND3, TRAP1, YAF2, PARD3, CIZ1, L1CAM, VPS36, ARF1,
MARK2, RPS13, MSL3, ILF2, YWHAE, PHGDH, RRAS2, CASK, AIFM1, RPA2, PRPF8, NAP1L4, DAZAP1, PAK1, LGALS3, PDCD6, PDE4A, TMEM94, PCDHA1, ZNF510, STX18, CSNK1A1L, EPB41L2, SWAP70, HNRNPC,
VPS26A, ATP6V1D, MAP1A, POLR1B, WDR5, EGFR, GOLPH3L, HNRNPAB, EIF3H, CDH6, RNF17, VRK1, POLR2H, SART3, CHMP5, RIF1, EHD4, AP3D1, RANGAP1, OTUD6B, CSK, GOLPH3, PCDHA9, PCDH15, PCDHB13,
RPL7, NUP50, CABP1, CLIP4, NEDD8, FLNB, SSR4, IPPK, TNRC6B, PCDHA7, ADAM28, SNX13, MTHFD1, UBE2R2, FNBP1L, MYO7B, SH2D3A, STAMBPL1, GAK, TGFBRAP1, STAT3, PCDH19, TAOK3, SNAP23, COQ8A,
EIF3M, SHD, RAB5C, STK4, CDC42SE2, ALDH1B1, GRWD1, S100A8, SNX5, TAP2, RMND1, DNAJA1, PITPNM1, CYREN, EIF3D, KDM1A, EIF2B3, VIPAS39, APOBEC3B, GRAMD1A, CCND1, PIK3R4, CRTAP, DOP1B, CHP1,
UCHL3, KIF1A, SH3BP1, MAF1, PRKAG1, MRPS14, BCAS2, PPP1R7, GNAI3, TUBA3C, RBM22, DCAF7, STARD7, EIF2D, NEDD1, SRPX, RAB5A, ELOF1, HCK, AP1S1, PDS5A, TANK, YWHAZ, EXOC1, TAF1A,
RBBP6, PAK4, KPNA2, CALM1, PACSIN2, SCML1, CDC5L, ERLIN1, PCDHGC5, RAB21, TTLL12, DCTN3, NAF1, PHLDA3, RAB5B, FGF1, CDIPT, SNX14, WASHC2A, ARL2, GPATCH2, TNK1, GRB2, CDH8, CFL1,
TMED9, CAB39, FGFR1, TBC1D9B, RPS11, CDH23, BRD3, TSR1, PIK3R1, GALC, ASXL1, RBX1, TRAPPC3, TUBA1B, BEND5, TLN2, SEC61B, VPS37B, PPIA, CALR, TUBB4B, SAT1, CLTB, ATG4A, PRKD2

Set: CSNK2A2
casein kinase 2, alpha prime polypeptide.  (NCBI Entrez Gene Database, 1459)
Link: http://www.ncbi.nlm.nih.gov/gene/1459
